Organism: Homo sapiens
Source: HGNC gene groups

Members (10):
- MOCS3 (molybdenum cofactor synthesis 3)
- UBA7
- UBA2
- SAE1 (SUMO1 activating enzyme subunit 1)
- UBA6
- UBA5
- UBA3
- UBA1
- ATG7 (autophagy related 7)
- NAE1 (NEDD8 activating enzyme E1 subunit 1)

Gene group: Ubiquitin like modifier activating enzymes (UBA)
Ubiquitin-activating enzymes, also known as E1 enzymes, catalyze the first step in the ubiquitination reaction, which (among other things) can target a protein for degradation via a proteasome. This covalent attachment of ubiquitin or ubiquitin-like proteins to targeted proteins is a major mechanism for regulating protein function in eukaryotic organisms.
Identifier: HGNC group 100
